palmitoyltransferase activity
Gallus gallus, Gene Ontology annotations

Catalysis of the transfer of a palmitoyl (CH3-[CH2]14-CO-) group to an acceptor molecule.

Identifier: GO:0016409
Parent terms: is a acyltransferase activity, transferring groups other than amino-acyl groups
Child terms with annotated genes: O-palmitoyltransferase activity (3); C-palmitoyltransferase activity (5); protein-cysteine S-palmitoyltransferase activity (25)
Aspect: molecular function
Evidence codes: IBA biological aspect of ancestor; IEA electronic annotation

Genes annotated directly (3):
- HHAT (hedgehog acyltransferase): enables, IBA; IEA
- ZDHHC5 (zinc finger DHHC-type containing 5): enables, IEA; IBA
- ZDHHC6 (zinc finger DHHC-type containing 6): enables, IEA; IBA

Genes annotated directly: enables, IEA (19):
- ZDHHC13 (zinc finger DHHC-type containing 13)
- ZDHHC12 (zinc finger DHHC-type containing 12)
- ZDHHC9 (zinc finger DHHC-type containing 9)
- ZDHHC3 (zinc finger DHHC-type containing 3)
- ZDHHC16 (zinc finger DHHC-type containing 16)
- ZDHHC17 (zinc finger DHHC-type containing 17)
- ZDHHC21 (zinc finger DHHC-type containing 21)
- ZDHHC7 (zinc finger DHHC-type containing 7)
- LOC100858962 (palmitoyltransferase ZDHHC3-like)
- ZDHHC18 (zinc finger, DHHC-type containing 18)
- ZDHHC20 (zinc finger DHHC-type containing 20)
- ZDHHC1 (zinc finger DHHC-type containing 1)
- ZDHHC2 (zinc finger DHHC-type containing 2)
- ZDHHC22 (zinc finger DHHC-type containing 22)
- ZDHHC15 (zinc finger DHHC-type containing 15)
- ZDHHC4 (zinc finger DHHC-type containing 4)
- ZDHHC14 (zinc finger DHHC-type containing 14)
- ZDHHC8 (zinc finger DHHC-type containing 8)
- ZDHHC23 (zinc finger DHHC-type containing 23)

Further genes annotated to more specific terms (11):
- SPTLC3 (serine palmitoyltransferase long chain base subunit 3)
- CPT1A (carnitine palmitoyltransferase 1A)
- SPTLC1 (serine palmitoyltransferase long chain base subunit 1)
- CPT2 (carnitine palmitoyltransferase 2)
- SPTLC2 (serine palmitoyltransferase long chain base subunit 2)
- YKT6 (YKT6 v-SNARE homolog (S. cerevisiae))
- LRAT (lecithin retinol acyltransferase (phosphatidylcholine--retinol O-acyltransferase))
- ZCCHC4 (zinc finger CCHC-type containing 4)
- SPTSSBL (serine palmitoyltransferase small subunit B-like)
- SPTSSA (serine palmitoyltransferase small subunit A)
- GLUL (glutamate-ammonia ligase)
